Disease: Miyoshi muscular dystrophy 3
Species: Drosophila melanogaster
Database: Alliance of Genome Resources disease annotations
Description: A Miyoshi muscular dystrophy that has material basis in mutation in the ANO5 gene on chromosome 11p14.
Identifier: DOID:0070201
Synonyms: Miyoshi myopathy 3; MMD3
Parent terms: is a autosomal recessive disease; is a Miyoshi muscular dystrophy
Evidence codes: IEA electronic annotation

Associated genes (1):
- CG6938 (uncharacterized protein): implicated via orthology, IEA based on ANO5 (Hsa)
